Organism: Homo sapiens
Source: ChEA3 tissue library, osteoblast
Content: genes co-expressed with the factor in samples of this tissue

Co-expressed genes (300):
TRIM64EP GARIN3P1 OR10T2 ROBO2P1 RP11-738O11.9 TAAR9 CIMIP4 THAP12P4 TMEM248P1 NMNAT1P1 VN1R21P LCE4A RP11-187E13.3 OR52M2P VN1R70P KATNBL1P4 CRISP2 CTAGE13P ERVW-2 IGLC7 OR2M3 RP1-153P14.3 RP11-108B14.1 RP11-321E2.5 RP11-505K1.1
RP11-56P9.11 TRAV38-2DV8 VN1R64P ZNF519P1 AC073072.6 WDR95P AC006133.7 AC110754.3 AC124944.4 AE000661.36 ATP5MC1P8 CCND2P1 CTD-2533K21.3 EI24P4 FAM27E4 GPRC6A HLFP1 IFNA7 IGKV2D-14 IGLJ2 IGLVI-56 LL22NC03-30E12.10 MTCYBP12 MTND1P4 MTND6P33
OR2AH1P OR4Q3 OR51G2 P2RY10BP RP1-229K20.8 RP11-1217F2.18 RP11-2A1.1 RP11-326A19.2 RP11-338I24.1 RP11-432M8.14 RP11-432M8.3 RP11-502F1.2 RP11-510D21.2 RP11-565H13.3 RP11-6B19.3 RP11-814M22.2 RP4-799G3.2 SNRPCP18 ELOCP35 TOMM22P3 TRAV9-1 ZNF971P RP11-925D8.3 RP11-104C4.2 KIR2DL1
RP11-88E18.1 AC138472.4 STARP1 DPPA2P3 OR4A15 OR4D7P AC003958.6 ASS1P4 CYP4A27P OR2M4 OR4X1 RARRES2P11 GTSF1L OR2B7P OR8D4 AC009310.1 CYP4F9P RAB9BP1 RP13-379L11.3 RP11-225B17.1 SSU72L6 AGGF1P6 OR52S1P RBMY1HP SLC35G4
SLX9P1 CTB-23I7.1 RP11-467I20.5 RP11-1036E20.7 MOXD2P CYP2C44 OR2Q1P SERPINA7 OR2T11 IGLV3-1 KRT18P46 RP11-157L10.1 RP11-432M8.16 RP11-769N21.2 KRTAP9-1 RP11-111A24.1 CGB5 PYHIN5P IGLV2-28 RP11-147B8.4 CCNG1P1 CTD-2119L1.1 OR4A42P RP11-1H8.1 AC018634.9
CTD-2008P7.7 GRXCR1 LYPLA2P3 MED28P4 OR13Z1P OR2AM1P TSEN15P3 KRT8P38 CEACAMP2 NUTF2P4 OR7E31P SPATA31D5P RP11-294C11.8 RP11-582E3.5 FAM90A27P PAXBP1P1 PUDPP1 OR52X1P GXYLT1P3 MRM3P2 IQCF2 KIR2DL2 CYP4Z2P FADS2B NUCKS1P1
TPSD1 HBG1 RNF10P1 PAGE1 SP7 RP11-716A19.3 VMO1 MYO5BP3 RP11-341D18.6 RP11-793H4.1 RP11-30M20.1 SRP72P1 KRT72 IGLV9-49 KRT18P42 AP000867.14 ALOX15P2 OR51Q1 KIR3DS1 PRM1 RPL21P109 IGHGP RP11-507K13.4 OR7E23P TECTB
OR6K3 RP11-288C17.3 RP11-615I2.3 RP11-140I16.2 COX6B1P3 SNRPBP1 RP11-480G3.1 LELP1 RPL36P19 RP11-735A19.2 RP11-126O22.2 AC010967.1 FARSBP1 KRT18P45 HMGB3P11 OR2L5 RP11-83M16.4 GLYATL3 HNRNPA3P8 RP11-172C16.5 DAO OR7E86P AC068831.17 IGHV3-7 GUSBP8
BPIFA3 RP11-147K6.2 ALDH7A1P3 CTC-459F4.7 AKR1B1P4 NPY4R2 SP6 AP000949.1 HTR3C WNT7B ANKRD54P1 WASF1P1 DUX4L32 IGKV2OR2-1 CTB-60E11.11 KRTAP23-1 ARMH2 MTCYBP3 TRAV22 PPY2P NPAP1P4 TACC1P1 OR4D9 RBM22P13 AC115115.4
FMO8P IFNWP5 KNOP1P1 RP11-332P22.2 RPL35AP31 CCNT2P1 HNRNPA1P24 NECAP1P1 HNRNPA1P34 RPL23AP19 H2BW1 ZCCHC13 CTB-31N19.4 PDCL3P6 CTD-2299E8.1 AC007389.2 RP11-666A20.3 LCE6A RCN1P1 TAS2R40 CTB-51E13.1 OR6A2 OR5BS1 SCGN AC009413.2
RP11-986G18.3 RP11-713P14.1 NTSR2 BPIFB3 GALNT14 RP11-142C4.4 CLEC4F SERPINB13 NXF2B OR5AU1 RP11-606P2.1 ZFP64P1 LRFN1 RP11-339A7.1 RP11-787D11.1 ZNF859P RP11-690C23.3 RP11-756D7.1 CTD-2007F2.1 PUDPP3 RP11-449D8.3 SPATA31D2P GPR119 AGR3 DHRS7C
CSF2RBP1 BHLHA15 OR2G3 DIRAS3 AC084121.17 RPL7P29 RANP7 KCNG1 KATNBL1P6 FABP5P15 TEX55 WBP2P1 RP11-367J7.4 RP11-613F22.7 OR4B1 SERPINA4 RP11-578F21.4 MTND5P35 MAPK6P4 ZNF723 OR7E161P NTF6B RP11-346J10.3 RP11-1012A1.10 AP001425.14

Transcription factor: HES3 (hes family bHLH transcription factor 3)
